Organism: Aspergillus nidulans FGSC A4
Source: Gene Ontology annotations
Aspect: molecular function
Evidence codes: IBA biological aspect of ancestor

Genes annotated directly (3):
- ANIA_07634 (sulfatase family protein): enables, IBA
- ANIA_08341 (sulfatase family protein): enables, IBA
- ANIA_11149 (sulfatase family protein): enables, IBA

GO term: N-acetylglucosamine-6-sulfatase activity
Catalysis of the hydrolysis of the 6-sulfate group of the N-acetyl-D-glucosamine 6-sulfate units of heparan sulfate and keratan sulfate.
Identifier: GO:0008449
Synonyms: N-acetylglucosamine-6-sulphatase activity
Parent terms: is a sulfuric ester hydrolase activity
